Organism: Homo sapiens
Source: Alliance of Genome Resources disease annotations
Evidence codes: IEP expression pattern

Associated genes (1):
- EFEMP2 (EGF-like fibulin extracellular matrix protein 2): marker, IEP PMID:28339091; IEP PMID:27157136

Disease: bone osteosarcoma
An osteosarcoma that is an usually aggressive malignant bone-forming mesenchymal neoplasm arising from the bone. It may arise de novo or from a pre-existing lesion of the bone. Pain and a palpable mass are the most frequent clinical sign and symptom. It may spread to other anatomic sites, particularly the lungs.
Identifier: DOID:3376
Synonyms: osteosarcoma of bone; primary osteosarcoma of bone
Parent terms: is a osteosarcoma
